Gene list: M1BP
Species: Drosophila melanogaster
Database: FlyEnrichr library GO Biological Process 2018
Set type: genes annotated to a Gene Ontology biological process

Genes (142):
CG12609, Pcl, CG2116, kipf, rib, ix, HP1c, odd, CG4730, abd-A, tkv, fd96Cb, blanks, chinmo, Samuel, sna, CG17385, Max, ey, CG10654, jigr1, MED25, zfh2, Sp1, HmgD,
Mad, peb, gl, Gug, su(sable), Hr51, bin, MED31, Elp4, Dll, Smr, Ets97D, hh, skd, ftz, grh, CG5815, CG33557, achi, CG6765, per, Sap30, CG4404, CG2129, CG4318,
tor, CG18476, Su(z)12, Mitf, MED22, atms, Dlip3, CG18011, CG2113, fru, sno, CG4424, Spps, CG31224, kn, MED26, CG30020, stwl, dpn, CG10669, erm, Hr39, HLH3B, Mondo, MESR4,
toy, Hr78, hth, fry, CG10555, luna, ERR, CG11723, Ada1-1, htk, Lrpprc2, Cfp1, Ssb-c31a, CG3328, CG3347, Sin3A, fd59A, cic, Blm, CG32767, CG8944, gro, fd102C, fd96Ca, Ada1-2,
Nup153, Bap60, CG5641, esg, EAChm, sim, nab, Ets65A, TP53INP, emc, MED24, TfIIEalpha, MED23, MED20, Gsc, hb, CG31365, CG10321, mael, CG3407, MED28, Ets98B, MED21, Sirt1, HLH4C,
CG10431, CG6843, dimm, pho, MED27, pgc, rgr, Clk, HmgZ, CG3630, Hpr1, MED30, L, vri, rhea, Sox21b, CG4854
